Transcription factor: ZNF134 (zinc finger protein 134)
Species: Homo sapiens
Database: ChEA3 tissue library, all tissues
Content: genes co-expressed with the factor in samples of this tissue

Co-expressed genes (300):
KDM6A E2F3P1 RP11-51L5.5 ZSCAN25 ZNF829 NICN1 NUP160 SLF1 ZNF93 ZNF281 SEPTIN7P3 L1TD1 UTP14A NUP107 RARS2 SUMO2P10 AC005522.6 ARID3B FNBP1L CXADR PHC1 TRIM71 LRRN1 CD24 USP44
SRSF10 CRIPTO TERF1 ABHD17B TIGAR GEMIN4 CHEK1 TPRKBP2 ZNF121 RP5-1053E7.3 TET1 AC092573.2 HNRNPDL ZFP42 JARID2 RASL11B ABHD12B LUZP4 TESK1 GPR171 HEATR1 C13orf42 ZNF649 HMGCR ENAH
ZNF253 SINHCAF MCM8 CRIPTO3 NANOG ZNF398 PGAP1 ZIC3 GLMN XRCC5 THOC5 MAPK6 MSH2 ZNF416 UBE2G1 YWHAQ CCL4 DNMT3B AAK1 RP4-799P18.5 ZNF587B SNRPN AKIRIN1 RP11-344E13.1 LDHB
VRTN ZNF551 PSIP1 NR6A1 NARS2 CTD-2186M15.1 PPIAP3 SLC7A3 PTBP2 OTX2 RP11-778J16.2 PMAIP1 PCDHB2 CNTNAP2 USP7 NLGN4X LIN28A NUDT21 G3BP2 POU5F1 KDM5B SALL2 HDAC2 ZIK1 ZNF714
HHLA1 ZPBP2 DAZL AASS PTER RNF17 PRDM14 ACAT2 BZW1 FZD7 MLLT11 SEPHS1 RP11-240B13.2 BTF3L4 AZIN1 ZNF614 CBX5 ZNF776 UGP2 RSL24D1P9 SRP9 ATAT1 ZNF589 PRKRA NREP
RBMXL1 KCNH7 CTD-2325K12.1 SLC35A5 REST RPL21P121 IARS1 SEMA6A GLDC NUP54 PDPN CTPS1 METAP1 NPM1P45 JMJD1C JADE1 INPP5F ATF7IP TUBBP6 ZNF92 CREB1 DPPA4 POLR1C ZNF280C ZNF670
SLC39A10 LCOR SPRY4 FAM117B POLR3G PFN2 BEND3 DNMT3A LIN28B NPM1 NANOGP8 ERCC6L HNRNPA1 NAE1 CNMD HMGB3 TGIF1 CCNJ PRPF40A ZNF525 MSMO1 ADNP2 RP11-452G18.1 UBE2N NLN
CDC42P3 VASH2 ADD2 IDH1 RBBP4 GABRB3 ZNF883 GRPR NASP ZNF770 RO60 CEP170 SKIL TTK MEX3C GSTA4 MRPL42 PPAT ZNF644 SMARCAD1 RPL31P12 PAICS ZNF286A HNRNPH3 DYNC1I2
ZNF195 CRMP1 PPM1D CASP3 VRK1 TRIM24 NODAL EIF4G2 HNRNPH2 NUFIP2 G3BP1 ANKRD18CP FABP5P11 ZNF654 ZNF260 ZNF460 DNAJA2 HNRNPA1P5 ZNF84 DHX15 DNAJA1 BCAT1 MTMR9 ZNF772 ACTL6B
WNK3 FSD1 TCP1 FDFT1 PPIL4 FASTKD2 STARD4 GCNT2 TUBA1A ZNF484 PEX3 ARMC1 MDN1 FAM222B DPYSL5 MOB4 UBE2E3 CSE1L TUBB2B DCP2 ZNF138 TAF7 SRSF3 PROSER1 YTHDF2
PSPHP1 PSAT1 RBPMS2 SLC16A1 CLN8 RP11-550C4.4 ELOVL6 HNRNPC SAAL1 MORF4L1 OAZ2 DYNC1LI1 CCND2 NPM1P41 DDX5 PAK1IP1 NUDT11 MAP2 DCAF4L2 ZKSCAN4 PIK3C2A TENT4B SMC3 IWS1 HACD3
CDH2 N4BP2 AP1B1P1 LRRTM4 KLHL11 RAB19 MTNAP1 ZIC2 PKIA FUBP1 CSRP2 AC069257.6 ZFP1 RIOK1 ZNF675 APELA TPGS2 PDE1A SC5D GDAP1 ABRAXAS1 ZNF555 SALL4 BTBD17 TENT5B
